Disease: branchiootorenal syndrome 2
Species: Caenorhabditis elegans
Database: Alliance of Genome Resources disease annotations
Description: A branchiootorenal syndrome that has material basis in heterozygous mutation in the SIX5 gene on chromosome 19q13.32.
Identifier: DOID:0111424
Synonyms: BOR2
Parent terms: is a branchiootorenal syndrome
Evidence codes: IEA electronic annotation

Associated genes (1):
- unc-39 (Homeobox protein unc-39): implicated via orthology, IEA based on SIX5 (Hsa)
